# Familial adenomatous polyposis

Organism: Homo sapiens
Source: Enrichr library Rare Diseases AutoRIF ARCHS4 Predictions
Set type: genes associated with a disease
Resource: https://amp.pharm.mssm.edu/geneshot/

Genes (200):
NOP9, AP3D1, POLR2A, UBP1, SLC7A1, SMARCD1, CHD4, IPO7, PES1, CANT1, USP7, AHCY, ETF1, NSD1, DHX37, UPF1, TAOK2, FLNA, PIP5K1A, NAA50, TMPO, GANAB, ATAD2, EIF4B, DDB1,
HNRNPUL1, ACTN4, UBE3C, LRPPRC, CANX, PI4K2B, KHSRP, SF3B3, ZDHHC20, ARHGEF11, STK24, PCNX3, TRIM28, ADAR, SSRP1, AKT1, SND1, CTNND1, WDR5, SENP3, FOXM1, DHX9, BLTP2, SLC1A5, DDX42,
HDLBP, KIFC1, U2AF2, PLCB3, LARP1, FLII, HUWE1, RCC2, DIDO1, TASOR2, PRPF19, PRKDC, CMTR1, TPM4, UBR4, NUP98, HEATR1, PANK3, ATXN2L, PSMD3, KDM5C, ASCC3, PRPF8, HSPA9, SMG5,
LMNB2, RAB35, GATAD2A, TOPBP1, ACTR2, KDM3B, MYOF, XPOT, ANLN, CALR, MCM4, NCAPG2, BUB1B, EEF2, FUBP3, XPO1, NUP153, HCFC1, SEPTIN9, MYH9, FAM168B, FBXL19, PRRC2A, ARHGAP11A, CARM1,
NEMP1, HNRNPAB, TFDP1, HNRNPF, ACLY, GTF3C1, SPAG5, SNRNP200, TRIP12, NUP205, HDGF, YBX1, ICMT, SMC4, PKM, SEC16A, LRRC59, ZFP91, UBE2Z, HTT, HIRA, OSBP, CCAR2, SP1, INTS1,
TRAF7, SZRD1, SURF4, EIF3B, TRAPPC10, RAD23B, PDIA4, EIF3A, MOGS, MGAT4B, NUP188, NACC1, G3BP1, WDR1, ISY1-RAB43, PTBP1, SUPT6H, ABCC1, RACGAP1, SRSF1, TM9SF3, TRRAP, CDC42BPB, ACIN1, GPR107,
PTPN11, CAPRIN1, UBTF, RBM12, NONO, LMNB1, SYNCRIP, HYOU1, ARCN1, CAD, MYBBP1A, CEP55, ANKRD52, NCAPD2, CLTC, GCN1, TAF15, NCAPD3, HNRNPL, APH1A, ARFGEF2, UGGT1, CNOT1, CTNNA1, CKAP5,
LASP1, PHRF1, KPNB1, ZDHHC5, TCF20, SMARCD2, INCENP, VCP, SMPD4, HNRNPU, IPO5, MLEC, EIF4G1, SLC4A2, ATP13A3, TNPO1, SLC39A7, ILF3, RALGAPB, CLIC4, SEC61A1, ABL1, NSD2, FAM120A, TPX2
